Transcription factor: lilli (lilliputian)
Species: Drosophila melanogaster
Database: TransmiR v3, ChIP-seq

Level 1: binding at a predicted promoter (61):
- dme-mir-9377
- dme-mir-4978
- dme-mir-279
- dme-mir-4954
- dme-mir-4943
- dme-mir-4955
- dme-mir-9384
- dme-mir-9370
- dme-mir-252
- dme-mir-9371
- dme-mir-4944
- dme-mir-282
- dme-mir-2501
- dme-mir-8
- dme-mir-278
- dme-mir-4956
- dme-mir-4951
- dme-mir-2b-2
- dme-mir-4949
- dme-mir-2b-1
- dme-mir-184
- dme-mir-4965
- dme-mir-9374
- dme-mir-92b
- dme-mir-4957
- dme-mir-10404
- dme-mir-1015
- dme-mir-2535b
- dme-mir-92a
- dme-mir-iab-4
- dme-mir-965
- dme-mir-304
- dme-mir-4981
- dme-mir-929
- dme-mir-3641
- dme-mir-967
- dme-mir-14
- dme-mir-9373
- dme-mir-4946
- dme-mir-2a-1
- dme-mir-308
- dme-mir-4962
- dme-mir-4953
- dme-mir-317
- dme-mir-33
- dme-mir-283
- dme-mir-996
- dme-mir-1007
- dme-mir-9372
- dme-mir-2282
- dme-mir-4964
- dme-mir-2493
- dme-mir-4958
- dme-mir-2a-2
- dme-mir-1013
- dme-mir-275
- dme-mir-1003
- dme-mir-305
- dme-mir-276a
- dme-mir-iab-8
- dme-mir-12
